Transcription factor: ZNF608 (zinc finger protein 608)
Species: Homo sapiens
Database: ChEA3 tissue library, lung
Content: genes co-expressed with the factor in samples of this tissue

Co-expressed genes (300):
PRICKLE2 ZMYM4 RP11-248C1.3 ZNF532 PABPC5 PTPRG YAP1 GHRL ZNF512 WDFY3 RBM5 SOX5 CACHD1 GUCY1A2 SPECC1L GFOD3P TMED11P TET1 GAB1 PEG3 TAOK1 ADH1A SALL2 AGAP5 PCGF3
C1QTNF3-AMACR PDPK1 NUMA1 CAPN3 ZFTA PARGP1 FREM2 THBS3 ZFP90 PARD3B PTEN CTTNBP2NL RP11-106M3.2 AFDN TRIOBP LIFR MAML2 RSU1P3 ATF7 MAGI1 TMEM238L HAPSTR1 IMPA1P1 DENND2B RBFOX2
SMIM10L2B RP11-113C12.4 AC007875.2 EP300 ANKRD6 NUDT3 BMS1P3 RP11-182J1.14 RP11-266K4.1 RP1-37E16.12 RP11-184J23.2 DCHS1 AC009120.3 NKD1 EPB41L5 DYRK1A AGAP13P TANC1 MECOM APBB2 OR2A42 KAT6B RP11-346J10.2 OR2A1 TRIM26BP
CELF6 OR10AB1P PRKG1 RP11-848G14.2 FAM184A OR5E1P LMO7DN RP11-419C5.2 OR8T1P CYP2G1P RP11-815J4.6 CSPG4P5 HMGN2P28 SEMA6A DDX17 YTHDF3 TGFB3 ENPP7P5 CLDN34 AC004381.8 ENPP7P4 NCAPGP2 ADGRL2 SSPN RP11-1280N14.3
LAMA2 CDR1 AC073464.7 RP11-481L19.2 ANKRD50 UHRF2P1 CCL27 GPR79P MED28P8 KIAA0040 PTPRD ZNF462 RP11-481L19.3 RP11-508N22.9 RP13-210D15.4 NUP210P3 MBL1P ZCCHC14 OR5BK1P SRGAP2 CTC-250P20.2 AC131097.4 PDZK1P1 CYP4A26P RP11-303G3.6
RP11-84A14.6 CADM3 RP13-228J13.10 ARMCX4 GRIFIN RP11-741G21.1 RP11-231C14.6 ADAM20 XX-FW81066F1.2 HSD3BP5 BCRP1 CTD-2285G11.1 DEFB109B OR52V1P RP11-123K3.4 OR5BT1P NHSL1 OR52H2P FAT4 AC090774.2 OR5BA1P ZSWIM8 RP11-795F19.5 AC007283.4 NYNRIN
RP5-1173I20.1 RP11-506K19.1 RP11-690I21.3 RP11-402G3.5 SLC4A4 PRDM6 ZNF354C AC007272.3 PGBD4P3 EDNRA RP11-141C7.2 HCG22 KIDINS220 RPL23AP34 TBX5 SPINK7 CCM2L RP11-131M6.1 RP11-672F9.1 PKP4 LINC02881 ANKRD17 BMS1P21 RP4-665N4.4 RP3-511B24.5
MRPL35P3 NIPA2P1 RP11-100G15.12 CTC-312O10.2 LGALS9DP SMAD4 AC092835.2 SELENON RP11-368M16.7 PTP4A1P6 RP1-172H20.4 RP11-119D9.4 CCDC196 OR6U2P RP11-727A23.8 RP11-23J9.7 PPP1R9B RP11-613H2.1 PCBP2P1 GPAA1P1 IFITM4P KRT18P60 LMO7 RP13-210D15.9 AC010642.2
RP11-403P17.5 TJP1 RP11-274B21.13 FAM74A3 RP11-403I13.9 AC055876.1 UGT2B17 ETDB PLGLA CLCP1 RAI2 OR2C3 FXYD6-FXYD2 RP5-937E21.8 BP-2171C21.2 RHOXF1P1 ACKR5 DAAM2 SPATA20P1 FAM91A1 RP11-586K12.13 CREB1 REG3G RP11-1305N21.3 RP11-477J21.2
C14orf180 RP11-403I13.4 NAV2 VENTXP6 SEC22B RP11-345P4.6 AC005779.2 FAM25BP RP11-1281K21.2 OR6E1P FAM151A RP11-157L3.6 RP11-346M5.1 GS1-124K5.8 PFN1P4 TNNI3K ADAM21 DPYS EPB41L2 SMARCA5 RP4-777O23.3 HSFY2 ENPP7P7 LAP3 FAM238A
RP11-369J21.13 OR7E101P TRIL FNBP1L USP54 RP11-644F5.15 OOSP1 AC240274.1 GOLGA8M BMS1P7 COX7BP2 RP11-343C2.7 PLEKHG1 FOXS1 BMPR2 CIBAR1 RP11-551L14.8 RP11-15B24.3 CRAMP1 FAM25A RP11-382B18.5 IRX1 RERE SLC25A27 MBL3P
CTC-527H23.1 AC093063.2 CASP8AP2 MPDZ KIAA1217 SPAAR SIGLEC22P ACSM5P1 DOCK1 COL21A1 PDPR RP11-576N17.3 RP11-192N10.2 EIF4ENIF1 LY6L LDB2 AC073135.8 CICP6 ENDOU NBPF12 RP11-166N6.3 CTD-2649C14.1 OR56B4 VWF NREP
